Transcription factor: ZNF564 (zinc finger protein 564)
Species: Homo sapiens
Database: ChEA3 tissue library, upper GI
Content: genes co-expressed with the factor in samples of this tissue

Co-expressed genes (300):
MYH1, RP11-71H17.1, MEMO1P3, MRGPRX1, SUMO1P1, SGO1P2, RP11-240B13.2, MRGPRX2, PAQR9, RP11-255M6.1, KRT18P36, LGI3, PDCL3P6, RPL5P27, RP11-435F17.1, RP11-94D20.1, NYAP1, SIRPB2, DTX1, AC013470.6, EIF4BP6, SAMD5, PPP1R36, RP11-85G20.1, RP11-1109M24.14,
CBLN3, PLEKHG7, FAM8A1, PRKXP1, PAX4, RSU1P2, SLC6A17, AC079753.4, NALF2, VPS50, RP1-159A19.3, NRAP, DCAF8L2, SSX2B, SCRT1, RPS4XP14, USH1C, LHX2, TFAP2B, RPS4XP18, ZNF660, ELAVL2, SUGT1P3, FER1L5, BAGE2,
LRRC37BP1, HORMAD1, CFAP157, GSTA9P, PACRG, CLEC2L, IMPG2, TAF9, GRIP2, TBX4, EPC1, AC108059.1, BP-2189O9.2, RP11-667F9.1, RP11-560I19.2, IGHV3-73, NPFFR2, RP11-848P1.9, PARL, GLP1R, ARSJ, PATE2, EPB41L4A, IFT122, TXNDC2,
RPL26P30, CTD-2014B16.2, EEF1DP1, BX842568.4, TNRC18P3, ZFP91-CNTF, CTD-2192J16.20, ZNF19, SLC12A1, GALNT8, TMEM208, ERN1, MCF2, LRRC47, RP11-452N17.1, RSL24D1, MCPH1, RP11-220D10.1, OSR2, LINC00680, TMEM198, PIGBOS1, RAB4B, RP4-604A21.1, HMGB1P35,
HNRNPA3P11, AMACR, SSX2, RFPL3S, TRIM71, RP11-124G5.1, TENT4B, FLJ42102, NUDT7, MTND1P9, RP11-615I16.1, OMA1, HPCA, RPUSD3, YEATS4, SLC25A35, RPL31P2, CELA2A, ANKRD30BP2, MYPN, ACTBP11, FOXD3, CTA-253N17.1, RP5-1198O20.5, SHLD2P1,
RP11-30L15.4, RPL31P57, YWHAEP7, AC090286.2, SYT2, ASB2, ONECUT1, TRIM60P19, AC093107.7, TAF1A, H2BC18, SYNPO2L, KCNJ12, KASH5, BIN1, KRTAP4-1, ADGRE2, LGALS9, BEND3P1, ZRANB3, RPL5P10, ANKEF1, POU6F1, IGFL4, RPLP0P2,
TPST1, BOD1, CFL2, GRIA1, ZNF674, FAM197Y7, CYP3A51P, FAM197Y3, RP11-113D6.10, RP11-43F13.1, POMT1, TMEM266, CUL2, LINC00674, TMEM156, RP11-333A23.1, TAT, RP11-44F14.1, PTPRD, IRS4, RPS2P6, PABPC1L2A, CBR3, TMCO4, PLCXD2,
TRAPPC2L, NACAP7, KIAA0825, THBS3, UXT, TAC4, RP11-248J23.5, FAM13A, RP11-34P1.2, CACNG3, MISFA, LGALS9C, RP11-453E17.3, AGGF1P8, THNSL1, ZFR, RP11-599B13.6, ZNF337, IRAK1BP1, RGPD4, RP11-231C14.6, RPS18P12, CEPT1, CTLA4, CENPS-CORT,
TNFSF11, GRIK3, PLCL1, FASLG, EEPD1, ACTMAP, ANKFN1, METTL14, STOML2, CCPG1, MRM2, LONP2, UBE2L3, INTS7, ANO5, TMT1A, AP000568.2, CIART, EML1, DRICH1, CAMK2D, ZNF136, OR1R1, ANKRD44, TMEM132B,
ZNF48, DTNB, RPSAP18, DENND6A, MCMDC2, DFFBP1, AC007875.2, RP11-234N17.1, FRG2, KBTBD11, ADORA2A, MTCO1P22, TMEM8B, FAM229B, RPS4XP6, CHURC1, MTCO1P2, MS4A14, DBF4B, TMEM238L, ZNF516, GGACT, RP11-368J21.4, FEM1C, CTD-2090I13.3,
FTH1P8, PPP1R2B, RP1-37E16.12, RP11-434D2.9, NBPF12, MDM2, PMS2P9, RCAN3, CCDC163, AC006042.8, RTP1, ZIK1P1, CERS6, RP11-128B16.5, CHRNB2, ULK4P1, QPCTL, RP11-461G12.2, CD84, APOM, PPP1R14C, EIF2S3, ANKIB1, NDUFAB1, MID2,
RP11-1060J15.3, CASP8AP2, GPAM, ZNF442, SMOX, ALG14, WDR64, PTH2R, CA3, RP11-346J10.2, NOTCH2P1, SNX18, RP11-1099M24.7, SMIM15, RP11-576N17.3, LNPK, ST8SIA5, IGHJ2, ZNF831, PINLYP, CTD-2574D22.6, CAVIN2, RP11-1280N14.3, TBC1D3I, TMEM258
